# decreased size of the posterior semicircular canal

Organism: Xenopus laevis
Source: Xenbase phenotype annotations

An abnormal reduction in the size of the posterior semicircular canal.

Genes whose perturbation gives this phenotype (2):
- six1.L (SIX homeobox 1 L homeolog): mRNA injection PMID:31980437
- six1.S (SIX homeobox 1 S homeolog): mRNA injection PMID:31980437

Identifier: XPO:0128537
Synonyms: abnormally small posterior semicircular canal
